Organism: Drosophila melanogaster
Source: Gene Ontology annotations
Aspect: biological process
Evidence codes: IMP mutant phenotype

Genes annotated directly (1):
- Tm1 (Tropomyosin 1): involved in, IMP PMID:27396338

GO term: stress fiber assembly
The aggregation, arrangement and bonding together of a set of components to form a stress fiber. A stress fiber is a contractile actin filament bundle that consists of short actin filaments with alternating polarity.
Identifier: GO:0043149
Parent terms: is a contractile actin filament bundle assembly; is a actomyosin structure organization
